Organism: Bos taurus
Source: Gene Ontology annotations
Aspect: biological process
Evidence codes: IEA electronic annotation

Genes annotated directly (1):
- SENP6 (SUMO specific peptidase 6): involved in, IEA

GO term: regulation of kinetochore assembly
Any process that modulates the rate, frequency, or extent of kinetochore assembly, the aggregation, arrangement and bonding together of a set of components to form the kinetochore, a multisubunit complex that is located at the centromeric region of DNA and provides an attachment point for the spindle microtubules.
Identifier: GO:0090234
Parent terms: is a regulation of chromosome organization; is a regulation of protein-containing complex assembly; is a regulation of organelle assembly
Regulates: regulates kinetochore assembly
